Organism: Pseudomonas aeruginosa PAO1
Source: Gene Ontology annotations
Aspect: biological process
Evidence codes: IBA biological aspect of ancestor

Genes annotated directly (1):
- PA1746 (hypothetical protein): involved in, IBA

Further genes annotated to more specific terms (8):
PA1684 sahH PA3169 PA2499 PA3004 nuh PA1683 mtnC

GO term: purine nucleoside metabolic process
The chemical reactions and pathways involving one of a family of organic molecules consisting of a purine base covalently bonded to a sugar ribose (a ribonucleoside) or deoxyribose (a deoxyribonucleoside).
Identifier: GO:0042278
Synonyms: purine nucleoside metabolism
Parent terms: is a nucleoside metabolic process; is a purine-containing compound metabolic process
Child terms with annotated genes: purine nucleoside catabolic process (2); purine nucleoside biosynthetic process (1); purine ribonucleoside metabolic process (6)
